# Castleman's disease

Organism: Homo sapiens
Source: Enrichr library Rare Diseases AutoRIF ARCHS4 Predictions
Set type: genes associated with a disease
Resource: https://amp.pharm.mssm.edu/geneshot/

Genes (200):
ACSL1, ADAM8, ADAR, ADCY7, ADGRE2, ADORA2A, ADPRH, AMPD3, ANXA11, AP5B1, APOL6, AQP9, ARAP1, ARHGAP27, ARHGAP30, ARHGAP4, ARHGAP45, ARHGEF2, BCL3, CCR1, CCR5, CD274, CD4, CD40, CD48,
CD53, CEBPB, CH507-9B2.1, CHST15, CMTR1, CORO1A, CSK, CTSH, CTSS, CTSZ, CYBA, CYTH1, CYTH4, DHX58, DOCK2, DTX3L, DUSP5, EFHD2, EHBP1L1, EHD1, ELF4, ELL, EMILIN2, EPSTI1, FBRS,
FCGR2B, FCGRT, FMNL1, FOSL2, FURIN, GAK, GBP2, GMIP, GNAI2, GPR132, GPR84, GPSM3, GRAMD1A, GRK2, GRN, HCK, HCLS1, HELZ2, HLA-A, HLA-B, HLA-E, ICAM1, IFIH1, IFNGR2, IGF2R,
IL10RA, IL1RN, IL4R, IRF1, IRF5, IRF7, IRF9, ISY1-RAB43, ITGAX, KHNYN, KIAA0040, KLF13, LAP3, LAPTM5, LCP1, LCP2, LGALS9, LILRB1, LILRB2, LILRB3, LILRB4, LITAF, LYN, MAN2B1, MAPKAPK2,
MBD2, MGAT1, MOB3C, MSC, MX1, MX2, MYO1G, MYO9B, N4BP1, NADK, NBEAL2, NCF1, NCF1B, NCF1C, NCF2, NCKAP1L, NFKB1, NFKB2, NFKBIE, NINJ1, NLRC5, NOD2, OAS1, OAS2, OGFR,
OSCAR, PARP10, PARP12, PARP14, PFKFB3, PIK3AP1, PIK3R5, PILRA, PIM3, PLAUR, PLEKHO2, PPP1R18, PRKCD, PTK2B, PTPN1, PTPN6, RAB35, RAPGEF1, RASSF5, RELB, RHOG, RIN3, RIPK1, RNF19B, RPS6KA1,
SBNO2, SEPTIN9, SH3BP1, SIGLEC1, SIGLEC9, SIPA1, SLAMF7, SLC15A3, SMAP2, SOCS1, SOCS3, SPI1, SQOR, STAT5A, STAT6, STK40, STX11, STXBP2, SUN2, TAP1, TBC1D2B, TCIRG1, TEP1, TFEB, TGFB1,
THEMIS2, TICAM1, TLN1, TLR2, TLR8, TMEM127, TNFAIP2, TNFRSF14, TNFRSF1B, TNIP1, TOM1, TRAF1, TRAPPC10, TRIM25, TYK2, TYMP, UNC93B1, VASP, VAV1, WAS, WDR81, WIPF1, ZC3H12A, ZNF710, ZNFX1
